Organism: Homo sapiens
Source: ChEA3 tissue library, all tissues
Content: genes co-expressed with the factor in samples of this tissue

Co-expressed genes (300):
SPG7, GATA4, TMEM26, AC006116.14, MAGEB3, AMHR2, INHA, MATR3, SERPINA5, SUSD3, RP11-844P9.2, CES5AP1, HSFX2, VN1R51P, RNF215, MAFF, GATA5, CLEC18B, VN1R48P, ARHGEF33, RTL9, AC022153.1, KRT74, SERPINF1, ZDHHC8BP,
FATE1, GPAA1P1, NRK, RP11-529A4.7, REEP6, PLAC1, MTND5P9, ANO7L1, MAMLD1, AC005758.1, PHF24, OPN3, WNT6, TMEM167B, RP5-862P8.2, KANK4, RPS6KA6, UPK3B, CHRM3, CSDC2, SLC52A3, RP11-758G22.2, MAP3K15, CITED1, DHH,
GIPC2, ALDH1A2, CTD-2369P2.12, ZFAND5, IGHMBP2, GATM, HLCS, GMFB, ZNF449, NOSTRIN, BNC1, RP4-569D19.5, CLEC4GP1, OBP2B, GNA14, CLEC4M, HEMK2, GSTT2B, ARMC12, RYK, RIPOR3, AC002310.11, MAP3K1, VWA8, ADORA1,
NEDD9, PLCL2, CPEB1, BX842568.2, MTND5P19, PKP4, NUDT10, STK36, ANKRD61, ZNF285, AP000349.1, AP000349.2, CLCN5, PRDX6, PRMT9, FSHR, BRPF3, ZNF300P1, PRKAR2B, TMPRSS11CP, ECI2, AC083863.5, HSD17B3, FGF23, NAXD,
ZNF853, PLEKHA7, RIMS4, FHIP2A, ISM2, HSPA13, ADRA1D, PYY2, ZNF209P, VGLL4, SLC30A6, LARP4P, CORO2A, CTD-2623N2.3, PEX11G, TP53BP2, HLTF, TCF21, OTUD7B, VPS35, MTCP1, PCCB, RP11-383G10.1, RP11-133L14.2, ZNF781,
RP11-90O23.1, KRT18P35, NEUROD2, EXTL2, GS1-124K5.7, TRIM32, RP11-420A21.1, OVCH1, ASCL4, PLXNC1, CFI, ACSS1, WWP1, SNAPC5P1, TSPYL2, POLR1E, EGR3, FNTB, MANEA, CCR12P, MOV10, PLEKHH2, HTR4, CTC-360J11.4, ZNF37CP,
C17orf107, ZBTB7C, SERPING1, TDG, RP11-252A24.8, RP11-700F16.2, SENP2, ZBTB21, CALHM2, FGD6, MAGEB1, MRAS, HERC2P7, AIFM2, RP11-366M4.15, DPH6, TRIM44, CTC-329H14.1, KRT8P12, CLPSL2, UBA2, HOXD9, FAM184A, GMEB2, XXYLT1,
ACOT1, ELOVL2, COL6A4P2, RP11-325O24.5, FBXO11, ACSM3, ACOT4, RPL21P13, AC008914.1, CTSV, IFT81, AC004386.4, SPRR2F, COIL, EBLN2, PGM2, DDX60, NPIPA2, EXOC6B, RP11-373E16.1, OR7A5, ZNF582, NFE2L2, DIP2B, FAM153B,
EEF1A1P31, HTN3, RP11-545A16.3, BCAT2, PRAME, ZFP69, FOXO1, PRSS35, DLAT, GET4, WWOX, RP1-7G5.5, EPYC, AC009133.22, ZNF680, UNC80, ZACN, CRYM, RP11-182N22.7, SINHCAFP1, CDC23, MARCKSL1, ADGRA3, FAM185BP, BRICD5,
C1orf141, C3orf18, ERCC5, LRRTM1, HNRNPA1P10, SPATA20, NRDC, CUL4B, ZFYVE21, OCRL, CTB-50E14.5, RPLP1P13, RP1-138B7.4, FNDC10, ZNF675, PRRT1, FOXD4, CH17-478G19.2, ZBTB5, CEP120, GATA6, AC060834.2, URGCP, RBM5, ZNF837,
OSBPL9, COQ9, GALNT18, ZNF74, PRRG3, DMRT2, RFXAP, CTNNAL1, NR0B1, GSE1, TRAK1, EIF1AD, PSMD12, SPATA2P1, STIL, POLG, RHBDL1, ZNF549, ANKRD6, TLCD4-RWDD3, CZIB, C19orf67, FAM114A2, BCAR3, ZCCHC24,
LCN6, NAALADL2, MGST3, CARF, MPZL1, ENPP7P11, RPL21P122, VDAC2P1, EEF1B2P3, IL11RA, HPRT1, AC012358.4, TFG, CT55, AC007326.1, SLC35D3, KLF10, ACTMAP, OBSL1, BRD10, CPNE5, MSH6, POTEB, SNX19P2, DAMA-236L13.19

Transcription factor: WT1 (WT1 transcription factor)
